# spindle organization

Organism: Xenopus laevis
Source: Gene Ontology annotations
Aspect: biological process
Evidence codes: EXP inferred from experiment; IEA electronic annotation; ISS sequence or structural similarity

A process that is carried out at the cellular level which results in the assembly, arrangement of constituent parts, or disassembly of the spindle, the array of microtubules and associated molecules that forms between opposite poles of a eukaryotic cell during DNA segregation and serves to move the duplicated chromosomes apart.

Genes annotated directly (4):
- kiz.S (kizuna centrosomal protein S homeolog): acts upstream of or within, IEA; ISS
- ntmt1.L (N-terminal Xaa-Pro-Lys N-methyltransferase 1 L homeolog): acts upstream of or within, ISS
- ntmt1.S (N-terminal Xaa-Pro-Lys N-methyltransferase 1 S homeolog): acts upstream of or within, ISS
- tpx2.L (TPX2, microtubule-associated L homeolog): involved in, EXP (part of axonemal dynein complex assembly; occurs in spindle pole) PMID:PMC2175143

Genes annotated directly: acts upstream of or within, IEA (5):
- aspm.L (abnormal spindle microtubule assembly L homeolog)
- cenpe.L (centromere protein E L homeolog)
- ckap5.L (cytoskeleton associated protein 5 L homeolog)
- ckap5.S (cytoskeleton associated protein 5 S homeolog)
- knstrn.L (kinetochore localized astrin (SPAG5) binding protein L homeolog)

Further genes annotated to more specific terms (36):
aurka.L, aurka.S, aurkb.L, aurkb.S, bccip.L, birc5l.L, birc5l.S, cdca8.L, cdca9.S, cep126.L, cep63.L, haus2.L, haus3l.L, haus4.L, haus5.L, haus6.L, haus6.S, haus7.S, haus8.L, incenp.L, incenp.S, kif2a.L, lzts2.L, lzts2.S, map9.L,
ndc80.L, ndc80.S, spast.S, spc25.L, spice1.L, tacc1.L, tacc1.S, tacc2.S, tacc3.L, tacc3.S, znf207.S

Identifier: GO:0007051
Synonyms: spindle organisation
Parent terms: is a microtubule cytoskeleton organization; is a cell cycle process
Child terms with annotated genes: meiotic spindle organization (4); mitotic spindle organization (17); spindle assembly (27); spindle disassembly (1); spindle elongation (2)
